# X-linked intellectual disability, Van Esch type ORPHA:163976

Organism: Homo sapiens
Source: Enrichr library Orphanet Augmented 2021
Set type: genes associated with a disease
Resource: http://www.orphadata.org/

Genes (101):
ANAPC1, ARHGAP11A, ASPM, ATAD2, ATAD5, BAZ1B, BRCA1, BUB1B, CENPE, CENPF, CENPI, CIP2A, CKAP2, CKAP5, CLSPN, CPAP, CSE1L, DHX9, DLGAP5, DNA2, DSCC1, DTL, ERCC6L, EXO1, FANCB,
FANCI, FANCM, GEMIN5, GINS1, GMPS, GSTCD, HAUS6, HEATR1, HELLS, HNRNPR, KIF11, KIF14, KIF15, KIF18A, KIF20B, KIF4A, KNL1, KNTC1, LARS1, LIN9, LRPPRC, MCM10, MCM3, MCM4, MCM8,
MSH2, MSH6, MTBP, NAA15, NCAPD2, NCAPD3, NCAPG, NCAPG2, NCBP1, NDC1, NUP107, NUP133, NUP155, NUP160, NUP205, ORC1, PARPBP, PLK4, POLA1, POLE2, POLQ, PPAT, PRC1, PRKDC, PUS7,
RAD51AP1, RAD54B, RFC3, RFC5, RFWD3, RRM1, SASS6, SF3B3, SMC1A, SMC2, SMC4, SPDL1, STIL, SUPT16H, SUV39H2, TICRR, TMPO, TOPBP1, TTF2, TTK, UTP20, WDHD1, WDR76, XPO1, XPO5,
ZGRF1
